negative regulation of vitamin D receptor signaling pathway
Homo sapiens, Gene Ontology annotations

Any process that stops, prevents, or reduces the frequency, rate or extent of the vitamin D receptor signaling pathway activity.

Identifier: GO:0070563
Synonyms: down regulation of vitamin D receptor signaling pathway; down-regulation of vitamin D receptor signaling pathway; downregulation of vitamin D receptor signaling pathway; negative regulation of VDR signaling pathway; negative regulation of VDR signalling pathway; negative regulation vitamin D receptor signalling pathway
Parent terms: is a regulation of vitamin D receptor signaling pathway; is a negative regulation of intracellular signal transduction
Regulates: negatively regulates vitamin D receptor signaling pathway
Aspect: biological process
Evidence codes: IBA biological aspect of ancestor; IDA direct assay; IMP mutant phenotype

Genes annotated directly (2):
- KANK2 (KN motif and ankyrin repeat domains 2): involved in, IMP PMID:24671081; IBA
- SNAI2 (snail family transcriptional repressor 2): involved in, IDA PMID:19502595
